Organism: Canis lupus familiaris
Source: Gene Ontology annotations
Aspect: biological process
Evidence codes: IEA electronic annotation

Genes annotated directly (2):
- ERBB4 (erb-b2 receptor tyrosine kinase 4): involved in, IEA
- EREG (epiregulin): involved in, IEA

GO term: ERBB4-ERBB4 signaling pathway
The series of molecular signals initiated by binding of a ligand to the tyrosine kinase receptor ERBB4, followed by ligand-induced homodimerization of ERBB4 and transmission of the signal into the cell by the homodimeric ERBB4 complex. The pathway ends with regulation of a downstream cellular process, e.g. transcription.
Identifier: GO:0038138
Synonyms: ERBB4 homodimeric signaling pathway; ERBB4-ERBB4 signalling pathway; HER4-HER4 signaling pathway
Parent terms: is a ERBB4 signaling pathway
